# ZNF141 (zinc finger protein 141)

Organism: Homo sapiens
Source: ChEA3 tissue library, lung
Content: genes co-expressed with the factor in samples of this tissue

Co-expressed genes (300):
FRYL, LRIG2, ZNF451, NOTCH2NLA, HELZ, BDP1, ZNF721, CENPC, VPS13B, MBD5, AKAP9, ANKRD36B, CCDC66, MDM4, ZNF708, ATAD2B, TUT4, BRWD1, ERCC6L2, ZNF529, EPC1, ZNF678, PAPOLG, MGA, ANKRD36,
NCOR1, GTF2IP12, ANKRD12, DCAF16, CEP295, BAZ2B, ZNF737, LNPEP, CEP350, RAPGEF6, ASH1L, RP11-504P24.3, SHPRH, ZNF292, ZNF460, POLR1HASP, CHD9, HMBOX1, ATRX, SMG1P1, ZBTB37, KMT2C, ZNF407, AGO3, S100PBP,
SCAPER, ATM, DEPDC5, RP11-1023L17.1, PRDM5, BPTF, TRDMT1, ZNF717, KIAA0825, PHIP, ZNF254, ZNF441, ZC3H6, TTC21B, RIF1, ZNF718, LRCH3, ZNF107, RBM12B, TBCK, ZNF782, CCDC144BP, ZNF91, CARF, LCORL,
ZNF506, GPATCH2L, SYNRG, LINS1, SLC60A2, THAP6, LRBA, DNAH14, ZNF253, TET2, PUS7L, POLK, MYSM1, MPV17L, ATF7IP, L3MBTL1, USP15, RICTOR, SLC71A3P, MED28, REL, ALG10B, ZNF280D, CNTRL, SPICE1,
PFN1P2, POU5F2, THOC2, TIGD1, ZNF417, USP37, PDS5B, ZNF736, DGKH, FNTA, RP11-157K17.5, DDHD1, ALMS1, ZNF765, KMT2A, LCOR, XRN1, FER, ZNF7, SRGAP3, TNRC6B, SETX, N4BP2L2, SMG1P3, GCC2,
ARID1B, ATR, CCSER1, GPR155, SZT2, BOD1L1, SLFN12L, CWF19L2, RO60, ZNF891, ZNF43, SMYD4, N4BP2, MYCBP2, GUSBP1, TTN, ACSF3, HERC1, ESCO1, LYST, EMSY, MCPH1, ZNF808, ZNF124, RSF1,
AAK1, BLTP1, DIS3L2, FBXL20, TPM3P9, SUPT20H, RP11-1264N5.1, TAS2R64P, ZNF814, ZNF28, AFG2A, UBN2, PIK3C3, DBT, GAPVD1, PHF3, ZNF555, GTPBP10, ANGEL2, INTS6, REV3L, MAP3K1, NPIPB4, PMS1, ULK4,
RP11-646I6.3, PHC3, ZNF207, GDAP2, HYCC2, ZBED6, SP4, BIRC6, SON, NBPF1, XRCC2, SMC5, VCPIP1, FRG1HP, USF3, POMK, ZNF250, TEX10, NBPF9, RP11-124L9.1, CHD7, ARL17B, CROCCP3, INO80D, TIAM2,
BMS1P1, CEP192, MAPKAPK5, HELB, ITPR2, THADA, ZNF649, ZZZ3, NSUN6, MTRNR2L1, CREB1, CEP128, SIKE1, SCAF11, SMG1, ZNF571, ZNF644, DMTF1, NKTR, CTD-2245F17.3, CHD2, PGGT1B, ZNF714, ANKAR, SPG11,
MKLN1, ZNF780B, RBM28, PSMG4, ZNF675, ATXN1, EDRF1, NIPBL, SHISAL2A, ADAM32, NOPCHAP1, ANKRD44, ZNF568, ABRAXAS1, STK4, MPHOSPH9, NVL, SETD2, ZNF528, UBR1, TMEM161B, NBEAL1, RANBP17, SCAI, PIGL,
ZNF880, JMJD1C, ZNF154, GARNL3, INTU, SETDB2, METTL25, CPLANE1, SLC4A7, RP11-33B1.1, AVL9, ZNF789, PRR14L, CTDSPL2, SENP7, PIBF1, MTO1, SENP6, ZNF594, ZNF677, TRIM52, ZNF800, ELF2, PCNX4, TMEM14EP,
USP45, GCFC2, CRLF3, CTD-2554C21.2, RP3-449O17.1, MTATP6P19, G2E3, PIAS2, CEP83, ZMYM2, MON2, ZNF586, SPDYE5, IKZF2, NBPF19, POC1B, ZNF33A, DRAXIN, ZNF264, MTR, TOGARAM1, ZNF544, SMIM8, SFT2D2, GPR22
